Skin Fibrosis MP:0009932
Mus musculus, Enrichr library MGI Mammalian Phenotype Level 4 2024

Set type: genes associated with a phenotype
Resource: http://www.informatics.jax.org/

Genes (10):
Aldh18a1, Arpc1b, Cd19, Col3a1, Fbn1, Irf2, Mmp14, Pbk, Rela, Syt7
